oxygen carrier activity
Xenopus tropicalis, Gene Ontology annotations

Binding to oxygen and delivering it to an acceptor molecule or a specific location.

Identifier: GO:0005344
Parent terms: is a molecular carrier activity
Aspect: molecular function
Evidence codes: IBA biological aspect of ancestor

Genes annotated directly: enables, IBA (16):
hba-l4, hbz, hba2, XB5745823, hba-l3, hba4, hbe1, hbe1.2, LOC100216007, hba3, LOC101735171, hba1, hbg2, xgb, ngb, hbg1
